Organism: Mus musculus
Source: miEAA, GO Annotations indirect mature

microRNAs (1):
mmu-miR-425-5p

microRNA set: ligand-gated calcium channel activity (GO:0099604)
